RHOV (Homo sapiens): relations recorded in MSigDB transcription factor motif sets

RHOV has its expression controlled by ELF2; ELK1; ETS1; ETS2; ETV7; GABPA; GABPB2; KAT2B; MYB; SOX5; SP1; TCF3.